# LHX9 (LIM homeobox 9)

Organism: Homo sapiens
Source: UniBind robust binding sites
Method: ChIP-seq peaks with a well-placed motif match, within 1000 bases of a transcription start site; from most of the collection's experiments

Genes with a site, most supported first (2365):
CTNNBIP1, RNU5E-1, AL021155.5, FHAD1, SZRD1, AL139254.3, KDM1A, TEX46, PNRC2, STPG1, DHDDS, LOC124904769, SFN, ATP5IF1, ENSG00000290123, SESN2, PHACTR4, TAF12, AL360012.1, RNU11, RN7SKP16, SFPQ, MYCBP, ENSG00000273637, MACF1,
LOC130932201, TESK2, ENSG00000288208, NRDC, PLPP3, AC093424.1, NFIA-AS2, TM2D1, PATJ, ENSG00000271200, USP1, SERBP1, Metazoa_SRP, NEXN-AS1, FUBP1, LOC124905716, FRRS1, EXTL2, AC104506.1, SLC25A24, AL359258.2, ENSG00000280186, LINC01750, BCAS2, CSDE1,
VANGL1, VPS45, ENSG00000285184, GOLPH3L, ARNT, TDRKH, TDRKH-AS1, FLG-AS1, GATAD2B, LOC101928059, ADAR, GBA1LP, FDPS, LMNA, SLC25A44, ENSG00000290105, ATF6-DT, ATF6, MIR4654, LINC01363, ENSG00000231424, ENSG00000227177, CACYBP, LOC105371622, Y_RNA,
NEK7, ZNF281, ENSG00000232296, PPP1R12B, ENSG00000224671, ENSG00000226330, RNU5A-8P, AL034351.3, FLVCR1, FLVCR1-DT, CENPF, KCTD3, GPATCH2, SPATA17, LYPLAL1, MIA3, DEGS1, ZNF678, AL360006.1, AL161640.1, LINC01132, HEATR1, ENSG00000224727, COX20, BX323046.2,
DRC8, ENSG00000272195, NET1, PRPF18, ST8SIA6, ARL5B, MIR1915HG, DNAJC1, ODAD2, MIR938, ENSG00000289412, EPC1, NRP1, PARD3, DKK1, PRKG1-AS1, ENSG00000228065, MYPN, ENSG00000289592, MCU, USP54, KAT6B, RPS24, TNKS2, EXOC6,
SCD, ENSG00000231188, OGA, KCNIP2-AS1, PCGF6, ENSG00000234017, ENSG00000234569, MIR4682, ATE1, DENND2B, TMEM41B, LOC124902629, ENSG00000289919, LINC02547, CYP2R1, PIK3C2A, LDHA, LMO2, ENSG00000255443, AL135934.1, MED19, TMX2, TMX2-CTNND1, DTX4, OR5A2,
ENSG00000255139, OSBP, MYRF-AS1, ENSG00000289058, ANAPC15, MRPL48, UVRAG, ENSG00000255507, TMEM126A, SYTL2, SRSF8, MMP1, DCUN1D5, CASP4, SLC35F2, POGLUT3, EXPH5, ENSG00000287245, ZW10, BLID, MIR100HG, LOC124900305, MSANTD2, MSANTD2-AS1, ARHGAP32,
LRRC23, NECAP1, LINC00612, ENSG00000214826, LOC374443, LINC02366, CREBL2, MGST1, ETFBKMT, YARS2, AC087588.3, PUS7L, IRAK4, ENSG00000269514, LIMA1, SMAGP, KRT80, ENSG00000257649, SP1, PRR13, ENSG00000257379, HOXC9, HOXC-AS1, ENSG00000273046, COPZ1,
PYM1, RAB5B, CS, ENSG00000257303, STAT2, ATP5F1B, TBC1D30, RPSAP52, AC073530.1, GLIPR1L2, RLIG1, DUSP6, USP44, CCDC38, TMPO, WASHC3, NUP37, PARPBP, LINC02401, AC089983.2, TXNRD1, MAPKAPK5, MAPKAPK5-AS1, ENSG00000292259, LINC01234,
LINC00173, RNU4-1, MLEC, ENSG00000286586, SETD1B, LINC01089, DENR, AC079949.3, MTIF3, CDX2, LINC00572, ENSG00000237879, TEX26-AS2, LINC02343, ELF1, TDRD3, GPR180, MBNL2, ENSG00000286334, IRS2, ING1, PRECSIT, ENSG00000233695, RNA5SP382, SUPT16H,
DAD1, RNU6-8, AL136298.1, BAZ1A, LINC00609, PNN, ENSG00000214900, SAV1, ENSG00000289866, GNPNAT1, GNPNAT1-DT, FERMT2, AL365295.2, AL163953.1, BMP4, KTN1, PCNX4, PCNX4-DT, LINC03033, LINC01303, SGPP1, SLC39A9, ERH, PAPLN, AC013451.2,
SEL1L, EFCAB11, ENSG00000259053, TTC7B-AS2, GLRX5, SNHG10, ENSG00000259059, ZNF770, TYRO3, ENSG00000259838, EHD4, PLA2G4E-AS1, AC051619.7, SHC4, PIGB, PIGBOS1, RNF111, BNIP2, ENSG00000240163, RNU5B-1, C15orf61, IQCH-AS1, MAP2K5, MAP2K5-DT, TLE3,
LINC02205, NR2E3, NEO1, ZFAND6, MIR7-2, ENSG00000261549, VPS33B, VPS33B-DT, AC068831.6, ENSG00000284946, ADAMTS17, LOC101929566, ENSG00000289222, BMERB1, ENSG00000280265, ENSG00000260905, PALB2, DCTN5, NPIPB8, AC074050.2, CLUHP3, ZNF267, ADCY7, CHD9, TK2,
CYB5B, AC010547.2, LINC01572, ZFHX3, GSE1, AC126696.1, ZNF778-DT, CD68, SNORD118, ENSG00000271002, AC118755.1, ENSG00000251537, AC005324.5, SNHG29, ENSG00000277108, ALKBH5, ALDH3A2, WSB1, ENSG00000265794, RFFL, ACACA, TADA2A, AC243571.2, DDX52, ERBB2,
PGAP3, WIPF2, ENSG00000264488, KRT23, KRTAP1-3, KRTAP2-4, KRTAP4-9, KRT15, JUP, PLEKHH3, BRCA1, NBR1, ENSG00000267002, ENSG00000267340, TMEM106A, LINC00910, ENSG00000288909, FZD2, DBF4B, HEXIM2, ENSG00000224505, WNT3, ENSG00000262879, AC018521.7, PNPO,
ENSG00000234494, HOXB8, TTLL6, ATP5MC1, SPOP, SLC35B1, AC015795.1, AKAP1, AKAP1-DT, MTMR4, ENSG00000289147, ENSG00000290039, ENSG00000278863, TUBD1, RPS6KB1, RNFT1, RNFT1-DT, RN7SL606P, TACO1, SNORD104, SNHG25, SNORA50C, ENSG00000281311, GNA13, RGS9,
KPNA2, AC005332.3, ABCA5, ENSG00000227036, RNA5SP448, SAP30BP-AS1, MIR4738, UBALD2, SNHG16, AC015802.4, SNORD1C, MXRA7, AC005837.4, MGAT5B, SEPTIN9, ENSG00000267737, C1QTNF1-AS1, CHMP6, ENSG00000280351, SLC38A10, AC132872.1, LINC01970, AP000864.1, AC106037.3, TTC39C,
DSC2, AC007998.4, RPRD1A, RPL17-C18orf32, RPL17, CXXC1, TXNL1, PMAIP1, AC064801.1, PHLPP1, RTTN, LOC105372180, TIMM21, FBXO15, TPGS1, ENSG00000266933, AC005391.1, AC005256.1, ZNF555, ENSG00000288906, MFSD12, AC005786.2, KHSRP, TRIP10, GPR108,
ECSIT, YJU2B, UCA1, CLEC4OP, ENSG00000288618, ENSG00000291059, TPM4, NWD1, MIR3188, ZNF738, RBM42, ENSG00000280023, CAPNS1, C19orf33, ENSG00000267375, PAF1, MED29, ZNF235, TOMM40, ENSG00000267282, ERCC1, OPA3, CCDC61, GRWD1, SULT2B1,
RRAS, SCAF1, DNAAF3, LOC124904795, ZNF524, FIZ1, ZNF749, LAPTM4A, ENSG00000223734, ENSG00000235497, YPEL5, LTBP1, SULT6B1, CEBPZOS, ENSG00000228481, ACYP2, PPP4R3B-DT, VPS54, LINC02579, ENSG00000288986, SPRED2, RN7SL635P, SFXN5, DGUOK-AS1, DCTN1,
RTKN, PCGF1, SUCLG1, ENSG00000289076, IMMT, AC009309.1, LOC105373496, AC092168.2, SLC9A4, TMEM87B, IWS1, VMA22, IMP4, UBXN4, DARS1, DARS1-AS1, UPP2, ACVR1, AC008063.2, ENSG00000254552, KLHL41, AC074286.1, CHROMR, NUP35, GULP1,
NIF3L1, PPIL3, CPS1, LANCL1, ABCA12, ENSG00000289265, AC062015.1, SCYGR2, SP140L, RNU6-107P, UBOX5, FASTKD5, PANK2, ENSG00000229539, PRNP, AL049794.2, MIR4755, RBM39, ENSG00000289872, AL021578.1, RNU6ATAC38P, LINC01270, HEMK2, CCT8, RCAN1,
LINC01426, HLCS, MCM3AP, UFD1-AS1, C22orf39, TXNRD2, THAP7, THAP7-AS1, IGLV3-19, BPIFC, EIF3D, CSNK1E, GTPBP1, MRTFA, JTBP1, RNU6ATAC22P, SMDT1, LOC101927344, ARL8B, SETD5, MKRN2OS, ENSG00000228242, ENSG00000290044, FGD5-AS1, ANKRD28,
SLC4A7, AZI2, ZCWPW2, ENSG00000283563, LINC01985, TGFBR2, LRRFIP2, LOC124900553, IP6K2, SELENOK, ENSG00000289063, CFAP20DC-AS1, GBE1, LINC00973, NECTIN2P1, ENSG00000240766, ZBTB20, B4GALT4, GPR156, GOLGB1, ENSG00000288868, RAB7A, TMCC1, ATP2C1, ACP3,
UBA5, ACAD11, SSR3, LEKR1, ENSG00000241383, TNIK, ENSG00000279673, AC084211.1, B3GNT5, EIF2B5, ENSG00000272721, SENP2, IGF2BP2, ETV5, ENSG00000197099, ENSG00000226652, ENSG00000224187, RNU6ATAC24P, SDHAP2, DLG1, DLG1-AS1, AC024132.1, LINC02261, AC097716.1, ARAP2,
ARAP2-AS1, WDR19, ENSG00000249207, LINC02265, LINC00682, LOC124900886, CLOCK, CRACD, RUFY3, RNU6-784P, AC009570.1, CXCL8, CXCL9, CCNG2, LOC101928893, SEC31A, THAP9, THAP9-AS1, PTPN13, C4orf54, UBE2D3, ENSG00000246560, AC004069.1, SGMS2, SEC24B-AS1,
CFI, ENSG00000285330, ANK2, NDST3, ENSG00000250195, SCOC, TBC1D9, ENSG00000273472, OTUD4, SLC10A7, ARHGAP10, TMEM144, PPID, DDX60L, CLCN3, AADAT, IRX4, ENSG00000249116, RETREG1, RAI14, ENSG00000248216, ANKRD55-AS1, ARHGEF28, RN7SL208P, ST13P12,
XRCC4, TMEM167A, MEF2C, LYSMD3, AC123595.2, AC123595.1, MIR2277, ENSG00000287180, ELL2, AC104123.1, ERAP2, LIX1, RIOK2, AC008883.3, ENSG00000272523, ENSG00000289260, CEP120, ZNF608, GRAMD2B, ENSG00000221562, LYRM7, SEC24A, CAMLG, TAF7, ENSG00000288095,
C5orf46, PCYOX1L, ENSG00000253618, CSNK1A1, ARHGEF37, ENSG00000241907, RPS14, DCTN4, GEMIN5, MAT2B, TLX3, ENSG00000275038, CREBRF, LINC01411, MSX2, GRK6, RUFY1, ZFP62, AC008443.9, MIR4645, CDYL, ENSG00000219993, ENSG00000183674, ENSG00000229401, KIAA0319,
H3C2, HFE, H4C3, H2BC5, ENSG00000289117, ENSG00000291338, H3C4, ENSG00000290055, ZNF204P, CD83P1, H2BC13, H2AC13, ENSG00000217862, H3C10, H3C12, LINC00533, ENSG00000225173, POLR1H, POLR1HASP, ENSG00000278773, DHX16, MDC1, TUBB, GTF2H4, ENSG00000288473,
DDX39B, SNORD84, LY6G5C, HSPA1B, ENSG00000289829, C2, EHMT2, PBX2, HLA-DRA, LINC03223, HMGA1, ENSG00000288879, MIR4462, GLO1, LINC03040, EEF1A1, SENP6, AL356776.2, AL359715.1, ENSG00000279022, AKIRIN2, MMS22L, MIR2113HG, CRYBG1, AL356859.1,
RTN4IP1, QRSL1, CDK19, TRAF3IP2, GOPC, ENSG00000219784, PKIB, RNF217, LAMA2, ARHGAP18, SLC18B1, LINC03002, ADGRG6, ENSG00000289851, STXBP5-AS1, STXBP5, SASH1, FBXO5, AL080276.2, ENSG00000288910, SERAC1, GTF2H5, AL627422.2, AGPAT4, PSMB1,
TBP, TNRC18, ENSG00000290091, ENSG00000244167, AC007128.2, THSD7A, CRPPA, MACC1, GIRGL, IGF2BP3, HOXA9, FKBP14, LSM5, NT5C3A, BBS9, ENSG00000228015, VOPP1, PHTF2, TMEM60, ENSG00000233073, TMEM243, CFAP69, ENSG00000289836, SAMD9, ZNF789,
ENSG00000242154, NAMPT, NAMPT-AS1, LINC02577, LINC01392, ENSG00000275359, AC002465.2, CPED1, SND1, ENSG00000240790, AHCYL2, ENSG00000286722, LINC00513, LINC-PINT, CYREN, AC083862.2, AC015987.1, TRIM24, LUC7L2, FMC1, FMC1-LUC7L2, TRBV14, PRKAG2, ENSG00000239911, ENSG00000214106,
LOC389602, KBTBD11, PSD3-AS1, CSGALNACT1-AS1, AC105046.2, AC087623.3, DKK4, ENSG00000286837, THAP1, ASPH, RNU6-1300P, ZFHX4, LINC01607, SLC26A7, TRIQK, PDP1, ANKRD46, ENSG00000251003, OXR1, SYBU, RAD21, DEPTOR, ENSG00000245330, ENSG00000253438, PCAT2,
MYC, CASC11, ENSG00000288876, FOCAD, UBE2R2-AS1, UNC13B, ENSG00000187988, SHB, TMC1, PCSK5, CEP78, ENSG00000289440, ENSG00000229345, AL133477.3, CDC14B, GSN, GSN-AS1, PDCL, ENSG00000236643, RABEPK, MIGA2, SAPCD2, ENSG00000229083, ACOT9, RN7SL648P,
COX7B, LINC02243, FHL1, MTND2P28, MTND1P23, MTCO3P12, MTATP8P1, MTATP6P1, LINC01409, ISG15, AL645608.1, NADK, RPL22, PARK7, RERE, PIK3CD, KIF1B, MTOR, MTHFR, DHRS3, ENSG00000288927, AL451042.1, KLHDC7A, HP1BP3, ID3,
GRHL3, ENSG00000232298, ENSG00000284657, CEP85, ARID1A, ENSG00000290006, PIGV, GPN2, NR0B2, SLC9A1, IFI6, SNORA73B, SPOCD1, ZMYM6, ZMYM1, ENSG00000271741, ENSG00000259943, HIVEP3, MED8, SZT2, KDM4A, ENSG00000284989, RNF220, TOE1, MUTYH,
PRDX1, TMEM69, RAD54L, LRRC41, UQCRH, RNF11, LINC01562, RNA5SP48, TTC4, PRKAA2, AL592431.1, ENSG00000234784, CTH, CRYZ, TYW3, RABGGTB, SNORD45C, DNAJB4, AC103591.3, AL353651.1, SAMD13, ENSG00000284882, ENSG00000286758, GBP3, ZNF644,
EPHX4, ABCA4, PALMD, AGL, DPH5, DPH5-DT, SORT1, CEPT1, DRAM2, OVGP1, LINC02884, CAPZA1, ENSG00000226419, RPS15P1, MIR942, POLR3GL, ANKRD34A, LOC124904634, RNVU1-21, MIR5087, ECM1, ENSA, LOC112268239, THEM4, ENSG00000238279,
S100A2, RPS27, FLAD1, TSACC, DCAF8-DT, DEDD, UFC1, AL592295.4, AL592295.5, RN7SL466P, C1orf226, NUF2, RGS5, LOC127814295, ENSG00000234142, SCYL3, GORAB-AS1, GORAB, SRP14P4, METTL13, SUCO, Z97198.1, ENSG00000273062, ENSG00000289432, ABL2,
AL162431.1, ENSG00000228918, GS1-204I12.4, ENSG00000235083, LOC107985241, CDC73, LINC00862, KIF14, ELF3, ENSG00000234678, AL691482.3, KDM5B, ENSG00000231547, ENSG00000236035, MDM4, PFKFB2, YOD1, ENSG00000203709, HHAT, RN7SKP49, CCSAP, LOC124904546, NTPCR, PCNX2, ENSG00000251508,
KCNK1, ENSG00000289305, ENSG00000289057, MTR, HNRNPU, RPL7AP82, ENSG00000227671, ENSG00000290683, ASB13, LINC00707, ENSG00000285988, DCLRE1C, SKIDA1, MLLT10, ELOBP4, CUL2, CREM, FRMPD2, CISD1, IPMK, CCDC6, CABCOCO1, ENSG00000233643, ENSG00000289834, JMJD1C,
MIR4676, AL731563.2, ANXA7, MSS51, SEC24C, LOC124902453, AC063962.1, VDAC2, AC010997.3, ENSG00000225652, POLR3A, CCSER2, GRID1-AS2, RNU1-19P, BTAF1, SORBS1, GOT1, GOT1-DT, DNMBP, BTRC, POLL, DPCD, PSD, FBXL15, NT5C2,
TAF5, STN1, ENSG00000228261, ADD3-AS1, ENSG00000288938, MIR4295, HABP2, LINC02944, PRDX3, DMBT1, ABRAXAS2, EDRF1, EDRF1-DT, AL158835.2, AP2A2, ZNF195, FHIP1B, CNGA4, ENSG00000255159, ADM, ENSG00000254554, RRAS2, SNORD14B, TSG101, ENSG00000289499,
ELP4, IMMP1L, PAX6, HIPK3, CAPRIN1, PAMR1, AC090692.1, WEE2P1, ALKBH3, ENSG00000246250, ENSG00000289990, AMBRA1, FAM111B, ENSG00000289635, LINC02739, LINC02733, ZBTB3, PLAAT3, SF1, ENSG00000269038, MAJIN, ENSG00000289259, MALAT1, AP000769.2, OVOL1-AS1,
BANF1, EIF1AD, AP001107.5, RBM4, SYT12, CLCF1, ENSG00000256514, AP003419.3, NUMA1, LRRC51, LRTOMT, PAAF1, RNF169, AP001922.6, RNU7-59P, ENSG00000245552, YAP1, BIRC3, TEX12, RNU6-1107P, LOC101928940, AP000936.1, AP000757.2, DDX6, RPS25,
TRAPPC4, ENSG00000283704, VWA5A, RNU4ATAC16P, SCNN1A, LTBR, ENSG00000276718, NCAPD2, MRPL51, COPS7A, AC125494.3, ENSG00000288814, PTPN6, EMG1, PHB2, ENSG00000290146, ETV6, APOLD1, GPRC5A, AC092112.1, MGP, ERP27, EPS8, PLEKHA5, PYROXD1,
ENSG00000250166, C2CD5, DNAI7, ETFRF1, AC087239.1, ENSG00000289928, ENSG00000255968, PPFIBP1, AC009509.2, ENSG00000255951, DDX11, DDX11-AS1, ALG10, LOC124902923, PFKM, CCNT1, ADCY6, ADCY6-DT, TUBA1A, TUBA1C, ENSG00000258101, MCRS1, TMBIM6, LARP4, TMT1A,
ENSG00000289695, RNU6-1273P, KRT8, CISTR, HOXC5, MIR615, CBX5, HNRNPA1, ENSG00000289154, ENSG00000289854, MUCL1, NACA, TBK1, AC135279.4, HMGA2-AS1, AC078777.1, SAXO6, FAABTP, LINC02882, CAPS2, ENSG00000258077, PHLDA1, ENSG00000257839, OSBPL8, ENSG00000257526,
PPP1R12A, METTL25, CCDC59, BTG1, ENSG00000245904, SOCS2, SOCS2-AS1, SLC25A3, AC089985.1, APPL2, AC078874.1, POLR3B, SART3, USP30, MIR4472-2, TAOK3, PRKAB1, RPS20P31, RNU4-2, ZCCHC8, AC127002.2, ST6GALNAC4P1, LNX2, LINC00427, ENSG00000225039,
UBE2L5, ALG5, ENSG00000229473, VWA8, VWA8-AS1, LOC105370185, TPT1, ENSG00000170919, SLC25A30, ENSG00000251015, FNDC3A, SETDB2, GUCY1B2, RN7SL413P, RNY4P24, VPS36, LINC00358, KLF5, TBC1D4, DCT, ENSG00000280734, ENSG00000270632, ENSG00000287330, LINC00460, ENSG00000290808,
ADPRHL1, PNP, AL161668.1, HNRNPC, LOC107984643, TRAV8-3, ENSG00000256221, PSMB5, NGDN, EMC9, GMPR2, NEDD8, NEDD8-MDP1, NFATC4, SEPTIN7P1, NKX2-8, MIA2, MIA2-AS1, FKBP3, FANCM, RPS29, RN7SL1, KLHDC2, LINC02331, ARID4A,
PSMA3-AS1, DACT1, L3HYPDH, MTHFD1, PALS1, LOC107984709, ENSG00000289626, MAP3K9, SIPA1L1-AS1, RN7SL683P, DPF3, ENSG00000239544, PSEN1, EIF2B2, ENSG00000259687, SPTLC2, TRIP11, ITPK1, OTUB2, YY1, SNORD114-22, SNORD114-21, SNORD114-28, SNORD114-27, SNORD114-31,
LOC124903422, ENSG00000289862, RCOR1, ENSG00000258851, ENSG00000270591, GOLGA8B, AC078909.2, ENSG00000137843, OIP5-AS1, OIP5, NUSAP1, VPS39, ENSG00000261002, TRIM69, AC051619.8, GALK2, COPS2, ENSG00000259467, DTWD1, FAM227B, SPPL2A, CCPG1, PIERCE2, RFX7, LIPC,
MINDY2, MINDY2-DT, ENSG00000273721, MIR422A, DPP8, ZWILCH, RPL4, ENSG00000245750, UACA, ENSG00000261423, BBS4, HIGD2B, CD276, CCDC33-AS1, LOC124900361, MFGE8, ABHD2, AC013565.3, POLG, POLG-DT, ENSG00000241362, RN7SL346P, ENSG00000258665, NR2F2-AS1, NR2F2,
LRRK1, ALDH1A3-AS1, SNRPA1, SNRPA1-DT, HAGH, FAHD1, SRRM2-AS1, ZNF263, DEXI, ZC3H7A, AC026401.2, ENSG00000259925, TMC5, GPRC5B, AC005632.3, POLR3E, TNRC6A, LCMT1, LCMT1-AS1, ENSG00000260899, TMEM265, KRABD5, SIAH1, CYLD-AS1, MIR3181,
ENSG00000280392, AC007491.1, NUP93, CFAP69P1, LOC388282, AC010542.2, MATCAP1, RNA5SP429, NFAT5, MIR1538, NQO1, NQO1-DT, ENSG00000279815, VAC14, ZNF19, ZNF821, AC009127.1, WWOX, C16orf95, C16orf95-DT, ANKRD11, WDR81, MIR22HG, MED31, C17orf100,
ALOX12P2, ELP5, CTDNEP1, EIF5A, NLGN2, TMEM256, ENSG00000262481, GAS7, SCO1, ADPRM, MIR1288, ENSG00000205312, AC055811.1, COPS3, RPL23A, SNORD42B, DHRS13, EFCAB5, UTP6, RNU6-840P, PSMB3, PIP4K2B, CDK12, MED24, NR1D1,
KRT222, ENSG00000264058, KRTAP3-1, KRTAP2-3, ENSG00000248807, EIF1, NT5C3B, STAT3, ATP6V0A1, HSD17B1-AS1, RPL27, RND2, MPP2, G6PC3, ENSG00000289729, ENSG00000263293, SP2, ENSG00000264920, ENSG00000263798, SKAP1-AS2, AC091180.5, AC005921.2, ANKRD40, LUC7L3, SPAG9,
COIL, CUEDC1, VEZF1, RNF43, ENSG00000285897, LOC124904154, RNVU1-34, PRR11, SKA2, RNU6-446P, AC005972.3, ENSG00000264057, PRKAR1A, SOX9-AS1, AC097641.2, CPSF4L, GRB2, TMEM94, WBP2, PRPSAP1, TK1, AFMID, CYTH1, CANT1, ENSG00000279259,
TEPSIN, NDUFAF8, BAHCC1, HGS, ARL16, P4HB, AC132872.2, CLUL1, TGIF1, ENSG00000177337, PPP4R1, ENSG00000263627, CEP76, PSMG2, CEP192, ENSG00000266969, ENSG00000267239, ENSG00000279962, AC007922.3, AC018697.1, KCTD1, RNF125, ENSG00000263917, ENSG00000289867, INO80C,
ENSG00000267140, ENSG00000289891, ELP2, SLC39A6, ENSG00000288917, ATP5F1A, AC120349.1, ENSG00000267322, AC090409.1, ENSG00000266304, LINC01910, TSHZ1, AC027575.2, DOT1L, SPPL2B, LSM7, FZR1, ENSG00000266959, ENSG00000279590, YJU2, ENSG00000280247, MPND, HDGFL2, AC011498.1, ENSG00000290068,
CLPP, AC011491.3, ALKBH7, MAP2K7, AC010336.1, CD320, RAB11B, MIR4999, RAB11B-AS1, ZNF317, SMARCA4, ENSG00000267174, PRKCSH, ODAD3, AP1M1, AC020911.3, BST2, BISPR, MAP1S, AC092067.1, CEP89, FAAP24, LSM14A, ZNF146, ZNF565,
PSMD8, SIRT2, NFKBIB, PAK4, ENSG00000269460, B9D2, TMEM91, DMAC2, PCAT19, ENSG00000239736, MIR6797, GEMIN7, ENSG00000267348, NPAS1, BAX, LHB, COX6CP7, CNOT3, PTPRH, KMT5C, AC020922.4, ZNF543, RRM2, AC099344.2, AC009486.1,
RPS13P4, AGBL5, AGBL5-AS1, PREB, SUPT7L, SLC4A1AP, AC104695.4, ENSG00000227938, CLIP4, YIPF4, LINC03063, MAP4K3-DT, LINC01913, MTA3, LOC105369165, ENSG00000289065, AC092839.2, ENSG00000289627, RTN4, CFAP36, PNPT1, USP34, XPO1, FAM161A, ENSG00000289247,
ENSG00000271657, LGALSL, ENSG00000223935, ENSG00000226756, LOC124906140, LOC105369167, PPP3R1, AC017083.1, PCBP1-AS1, PRADC1, CCT7, STAMBP, INO80B, INO80B-WBP1, TTC31, CCDC142, ENSG00000270532, RETSAT, ELMOD3, RNF181, ENSG00000288858, POLR1A, PTCD3, ACTR1B, LOC124900516,
MITD1, MRPL30, RNF149, MIR5696, AC017002.6, POLR1B, PAX8, STEAP3, SCTR-AS1, EPB41L5, MTCO3P43, MTATP6P26, RNU4ATAC, ENSG00000265451, AC010976.1, ENSG00000289374, PLEKHB2, SMPD4BP, MZT2A, LINC03124, RIF1, AC079790.1, GALNT5, TANK, MIR4774,
ENSG00000275414, SP5, LINC01124, DCAF17, METTL8, HAT1, DLX2, DLX2-DT, PDE11A, AC093911.1, CWC22, AC068196.1, ITGAV, PCGEM1, ENSG00000225979, COQ10B, SPATS2L, SGO2, NDUFB3, HYCC2, CFLAR, MPP4, DIRC3, LOC105373888, ENSG00000232089,
ENSG00000235013, KCNJ13, LRRFIP1, HDAC4, HDAC4-AS1, AL117335.1, SNRPB, CDC25B, ENSG00000274949, CDS2, PCNA, CRLS1, MKKS, SLX4IP, AL050403.2, TASP1, AL132765.2, ENSG00000279322, BCL2L1, TM9SF4, RPN2, RALGAPB, IFT52, Z98752.4, HNF4A-AS1,
WFDC10B, MIR3617, LOC100131496, ZMYND8, RNU6-563P, AL137078.2, SLC9A8, AL161937.1, LINC01275, ADNP, ADNP-AS1, ENSG00000236352, PFDN4, PPP1R3D, FAM217B, MIR155, ATP5PF, GABPA, ENSG00000156273, TIAM1, GET1, GET1-SH3BGR, B3GALT5, AF064860.1, LINC00323,
ENSG00000227702, NF1P6, CECR3, USP18, UFD1, CDC45, P2RX6, ENSG00000284130, PPIL2, AC244250.1, ENSG00000253822, HSCB, CHEK2, XBP1, ZNRF3-AS1, RBFOX2, MYH9, MYH9-DT, C1QTNF6, ANKRD54, MIR658, RPL3, SNORD43, TNRC6B, ENSG00000261202,
EP300, MIR1281, CENPM, POLDIP3, Z93241.1, RNU12, SCUBE1-AS1, ENSG00000182257, AL121672.3, RPL23AP82, ENSG00000144455, LOC124906209, FANCD2, ENSG00000291078, GHRLOS, ENSG00000276678, HRH1, LOC102723663, RPL32, CAPN7, COL6A4P1, BTD, AC132807.1, ENSG00000235493, FBXL2,
LOC124909362, UBP1, PLCD1, ZNF620, LZTFL1, AC099782.2, ENSG00000288703, DHX30, NICN1, ENSG00000283189, GNAI2, IQCF1, ENSG00000285685, AC097015.1, DCP1A, APPL1, HESX1, ARF4, ENSG00000272146, PDHB, PTPRG, UBA3, LINC00870, RIOX2, PCNP,
CEP97, NFKBIZ, CIP2A, DZIP3, MIR567, LINC02044, ATP6V1A, RN7SL815P, UMPS, ENSG00000288713, ZXDC, GATA2, ENSG00000244300, CPNE4, MSL2, DBR1, RNF7, ENSG00000285558, TFDP2, ENSG00000279320, PFN2, ENSG00000241143, SIAH2, ENSG00000244265, AC117394.2,
ENSG00000289885, ENSG00000230457, ENSG00000240875, LINC00880, AC092944.1, ARL14, AC073288.2, RPL22L1, ENSG00000287899, LINC02068, ZMAT3, NDUFB5, MRPL47, ENSG00000288698, H3P13, AC125613.1, SOX2-OT, AC021055.1, ABCC5-AS1, DNAJB11, TBCCD1, BCL6, ENSG00000289331, ENSG00000290021, TPRG1,
ENSG00000234076, UTS2B, OPA1, EEF1A1P23, CPN2, ENSG00000224614, NCBP2, NCBP2AS2, RNU6-821P, WDR1, CLNK, ENSG00000246095, ENSG00000248238, SMIM20, RN7SL101P, RELL1, AC098680.2, LIAS, RPL9, RBM47, ENSG00000289761, LIMCH1, AC108050.1, TMEM33, ENSG00000249771,
TXK, ENSG00000229585, AASDH, ENSG00000269921, ENSG00000283156, ENSG00000290817, TMPRSS11F, SMR3A, DCK, ANKRD17, G3BP2, USO1, ENSG00000229717, SHROOM3, PRKG2-AS1, AC124016.2, ENSG00000270842, COPS4, MAPK10, PKD2, AC131944.1, FAM13A, LOC105377329, SMARCAD1, SMARCAD1-DT,
DNAJB14, ENSG00000248161, ENSG00000243280, MIR302C, MIR302D, MIR367, MIR302A, MIR302B, SYNPO2, USP53, ENSG00000178636, ENSG00000289869, INTU, LOC101927259, ENSG00000280059, RN7SL382P, RAB33B, RAB33B-AS1, USP38, SH3D19, AC093599.1, MND1, LOC105377503, ENSG00000279994, PALLD,
NEK1, LINC01612, RPL5P11, MIR4276, STOX2, SORBS2, TRIML2, MYO10, ENSG00000250629, OXCT1, ANXA2R, ANXA2R-AS1, HSPB3, CDC20B, MIR449C, CCNO, CCNO-DT, MTREX, ENSG00000289152, ENSG00000251682, TNPO1, AC116337.4, ZBED3, ZBED3-AS1, PDE8B,
CCNH, MEF2C-AS1, NR2F1, GIN1, PPIP5K2, NUDT12, EPB41L4A-AS3, MCC, TMED7, TMED7-TICAM2, ARL14EPL, SEMA6A, SEMA6A-AS2, DTWD2, LINC02863, DDX46, PITX1, AC008406.3, ENSG00000120709, CDC25C, ENSG00000280987, SPATA24, VTRNA1-1, ENSG00000292256, LINC01844,
LARS1, RBM27, RBM27-POU4F3, SLC26A2, LARP1, CNOT8, FAXDC2, THG1L, ATP6V0E1, ENSG00000251670, MIR4634, NSD1, LMAN2, AL162718.3, SSR1, EEF1E1, LOC105374910, ENSG00000265818, TFAP2A, GCNT2P1, RANBP9, ATXN1, ENSG00000229931, ENSG00000289863, E2F3-IT1,
C6orf62, LINC02828, H2AC4, BTN3A2, BTN3A1, LINC00240, GUSBP2, H2BC11, H2AC11, H4C11, H4C12, ZSCAN31, ENSG00000286819, Z98745.2, OR12D3, HLA-V, ENSG00000270604, C6orf136, LINC00243, VARS2, TCF19, CCHCR1, CSNK2B, GPANK1, VWA7,
SNORD48, SNHG32, TAP2, ENSG00000250264, BRD2, HCG25, ENSG00000289975, SNRPC, PPARD, PPIL1, MDGA1, SAYSD1, OARD1, NFYA, MAD2L1BP, GTPBP2, SCIRT, ADGRF1, ADGRF4, SCAT8, LOC124901508, KHDC1, ENSG00000230309, AL132875.3, ME1,
ENSG00000287294, ENSG00000280232, SNX14, ENSG00000213204, CFAP206, MAP3K7, NDUFAF4, PREP, RPS24P12, SESN1, CEP57L1, ENSG00000217041, LINC02541, FRK, FAM184A, L3MBTL3, AL583803.1, CCN2, LINC01013, TBPL1, LOC128092253, MTFR2, IFNGR1, PBOV1, CCDC28A,
CCDC28A-AS1, ENSG00000234147, PEX3, ADAT2, RNA5SP221, SHPRH, GINM1, LATS1, DCPH1, RMND1, LOC100421330, TFB1M, SNX9, EZR, PDCD2, PDGFA-DT, GNA12, MIOS, ENSG00000272894, RPA3, UMAD1, ENSG00000283549, TMEM106B, SNORA63, MIR1302-6,
OSBPL3, AC007285.2, YAE1-DT, YAE1, ENSG00000188185, COA1, FASTKD4, DDC-AS1, SEC61G, SEC61G-DT, ZNF713, ENSG00000249773, ERV3-1, MIR4650-2, TYW1B, SBDSP1, ENSG00000230882, RNU6-863P, HSPB1, PCLO, ELAPOR2, SRI, AC002064.1, AKAP9, ANKIB1,
KRIT1, ENSG00000285953, ENSG00000289027, TMBIM7P, CALCR, BET1, COL1A2, ASNS, TRIM4, AC073842.1, LRCH4, FBXO24, PLOD3, ZNHIT1, CUX1, PSMC2, ENSG00000235354, SLC26A5, ENSG00000228393, SYPL1, COG5, IMMP2L, IFRD1, LOC128031837, ENSG00000288640,
LSMEM1, SMIM30, ENSG00000289630, TFEC, CAV2-DT, MET, ENSG00000213310, KLF14, MKLN1, MKLN1-AS, CHCHD3, RNU6-92P, ENSG00000289600, RNU1-58P, EPHA1, ENSG00000290816, ENSG00000286171, AC073140.2, RNY3, ABCB8, AC010973.1, DNAJB6, ENSG00000289036, AC018398.1, DEFB104A,
ENSG00000248538, AF131216.5, DEFB135, ENSG00000289145, FGL1, NAT1, CSGALNACT1, RHOBTB2, R3HCC1, ELP3, RPL5P22, INTS9, HMBOX1, LOC101929470, GSR, NRG1, POLB, ENSG00000253330, LINC02984, RGS20, LYPLA1, ENSG00000251396, AC011978.2, SGK3, LACTB2,
XKR9, ENSG00000285579, RDH10, RPL7, STAU2-AS1, GDAP1, AC103952.1, PKIA-AS1, RNU7-174P, AC022778.1, ENSG00000254027, RBIS, CA13, ENSG00000258256, WWP1, GEM, DPY19L4, NDUFAF6, LAPTM4B, ENSG00000288752, STK3, OSR2, AC016877.3, AP001208.1, GRHL2,
GRHL2-DT, ENSG00000289048, ENSG00000246263, FZD6, LOC105369147, EIF3E, EMC2, EIF3H, TAF2, AP005717.2, SNTB1, TBC1D31, RN7SL329P, POU5F1B, ENSG00000243402, EFR3A, DENND3-AS1, PSCA, LY6K, ZNF623, DGAT1, SMARCA2, PUM3, ENSG00000289552, CDC37L1,
CDC37L1-DT, PLGRKT, LURAP1L-AS1, NFIB-AS1, RPS6, CDKN2B-AS1, IFT74, IFT74-AS1, RIGI, SMU1, NOL6, ENSG00000229273, GLIDR, MIR4477A, ZNG1E, APBA1, AL162412.1, CYP1D1P, ENSG00000270954, SLC28A3-AS1, AL161447.2, MIR3153, PTCSC2, STX17, ENSG00000255145,
PGAP4, TMEM38B, LOC100288416, TMEM245, LPAR1, PTBP3, ALAD, ZNF618, RC3H2, RABGAP1, ENSG00000286718, MIR7150, SH3GLB2, LINC01503, AL391056.2, ENSG00000234789, CACFD1, BRD3OS, TBL1X, SHROOM2, CLCN4, GEMIN8, ACE2, RNU6-266P, ENSG00000214111,
RNU6-49P, EBP, ENSG00000286268, KDM5C, ZXDA, ENSG00000229324, FOXO4, TCEAL8, MORC4, TSC22D3, NCBP2L, COL4A5, COL4A6, PLS3, PABIR2
